regulation of adaxial/abaxial pattern formation
Rattus norvegicus, Gene Ontology annotations

Any process that modulates the frequency, rate or extent of adaxial/abaxial pattern formation.

Identifier: GO:2000011
Parent terms: is a regulation of multicellular organismal process
Regulates: regulates adaxial/abaxial pattern specification
Aspect: biological process
Evidence codes: ISO sequence orthology

Genes annotated directly (2):
- Bmi1 (BMI1 proto-oncogene, polycomb ring finger): acts upstream of or within, ISO
- Eed (embryonic ectoderm development): acts upstream of or within, ISO
